GO term: helicase activity
Species: Escherichia coli K-12
Database: Gene Ontology annotations
Description: Catalysis of the reaction: ATP + H2O = ADP + phosphate, to drive the unwinding of a DNA or RNA helix.
Identifier: GO:0004386
Synonyms: ATP-dependent helicase activity
Parent terms: is a nucleic acid conformation isomerase activity; is a catalytic activity, acting on a nucleic acid; is a ATP-dependent activity
Child terms with annotated genes: DNA helicase activity (17); RNA helicase activity (9); DNA/RNA helicase activity (4)
Aspect: molecular function
Evidence codes: IBA biological aspect of ancestor; IDA direct assay; IEA electronic annotation; IMP mutant phenotype; ISM sequence model

Genes annotated directly (5):
- dnaB (replicative DNA helicase): enables, IDA PMID:3007474
- hrpA (ATP-dependent 3'->5' RNA helicase HrpA): enables, IMP PMID:15186427; IBA
- priA (primosomal protein N'): enables, IDA PMID:2825188
- recD (exodeoxyribonuclease V subunit RecD): contributes to, IDA PMID:1618858 | enables, IDA PMID:12815438; IEA
- yoaA (ATP-dependent DNA helicase YoaA): enables, IEA; ISM PMID:26544712

Genes annotated directly: enables, IEA (5):
lhr dinG recQ rho hrpB

Shown not to apply (1):
- mfd (transcription-repair coupling factor): enables, IDA PMID:7876262

Further genes annotated to more specific terms (17):
cas3, dbpA, deaD, ftsK, helD, rarA, recB, recC, recG, rep, rhlB, rhlE, rnr, ruvA, ruvB, srmB, uvrD
